Organism: Danio rerio
Source: Alliance of Genome Resources disease annotations
Evidence codes: IEA electronic annotation

Associated genes (6):
- casp7 (caspase 7, apoptosis-related cysteine peptidase): marker via orthology, IEA based on Casp7 (Rno)
- casp6b.1 (caspase 6b.1, apoptosis-related cysteine peptidase): marker via orthology, IEA based on Casp6 (Rno)
- casp3a (caspase 3, apoptosis-related cysteine peptidase a): marker via orthology, IEA based on Casp3 (Rno)
- casp3b (caspase 3, apoptosis-related cysteine peptidase b): marker via orthology, IEA based on Casp3 (Rno)
- casp6b.2 (caspase 6b.2, apoptosis-related cysteine peptidase): marker via orthology, IEA based on Casp6 (Rno)
- casp6a (caspase 6, apoptosis-related cysteine peptidase a): marker via orthology, IEA based on Casp6 (Rno)

Disease: endometritis
An endometrial disease that is characterized by inflammation of the endometrium.
Identifier: DOID:1002
Synonyms: endomyometritis
Parent terms: is a pelvic inflammatory disease; is a endometrial disease; is a uterine disease
